microRNA set: DGUOK
Species: Homo sapiens
Database: miEAA, miRTarBase mature

microRNAs (2):
hsa-miR-34a-5p hsa-miR-297
